GO term: response to acetylcholine
Species: Gallus gallus
Database: Gene Ontology annotations
Description: Any process that results in a change in state or activity of a cell or an organism (in terms of movement, secretion, enzyme production, gene expression, etc.) as a result of an acetylcholine stimulus.
Identifier: GO:1905144
Parent terms: is a response to nitrogen compound; is a response to oxygen-containing compound
Child terms with annotated genes: cellular response to acetylcholine (29)
Aspect: biological process
Evidence codes: IEA electronic annotation

Genes annotated directly (1):
- FBN1 (fibrillin 1): involved in, IEA

Further genes annotated to more specific terms (29):
- ATP2B4 (ATPase plasma membrane Ca2+ transporting 4)
- CHRM2 (cholinergic receptor muscarinic 2)
- CHRM3 (cholinergic receptor muscarinic 3)
- CHRM4 (cholinergic receptor muscarinic 4)
- CHRM5 (cholinergic receptor muscarinic 5)
- CHRNA1 (cholinergic receptor nicotinic alpha 1 subunit)
- CHRNA2 (cholinergic receptor nicotinic alpha 2 subunit)
- CHRNA3 (cholinergic receptor nicotinic alpha 3 subunit)
- CHRNA4 (cholinergic receptor nicotinic alpha 4 subunit)
- CHRNA5 (cholinergic receptor nicotinic alpha 5 subunit)
- CHRNA6 (cholinergic receptor nicotinic alpha 6 subunit)
- CHRNA9 (cholinergic receptor nicotinic alpha 9 subunit)
- CHRNB1
- CHRNB2 (cholinergic receptor nicotinic beta 2 subunit)
- CHRNB3 (cholinergic receptor nicotinic beta 3 subunit)
- CHRNB4 (cholinergic receptor nicotinic beta 4 subunit)
- CHRND (cholinergic receptor nicotinic delta subunit)
- CHRNG (cholinergic receptor nicotinic gamma subunit)
- GPIHBP1 (glycosylphosphatidylinositol anchored high density lipoprotein binding protein 1)
- HRH3 (histamine receptor H3)
- HRH4 (histamine receptor H3)
- ITPR1 (inositol 1,4,5-trisphosphate receptor type 1)
- LOC101747868 (ly6/PLAUR domain-containing protein 2-like)
- LOC427545 (histamine H3 receptor)
- LOC428525 (histamine H3 receptor-like)
- LYPD1 (LY6/PLAUR domain containing 1)
- LYPD2 (LY6/PLAUR domain containing 2)
- PLCB1 (phospholipase C beta 1)
- PRKCB (protein kinase C beta)
